positive regulation of blood-brain barrier permeability
Mus musculus, Gene Ontology annotations

Any process that increases blood-brain barrier permeability, the quality of the blood-brain barrier that allows for a controlled passage of substances (e.g. macromolecules, small molecules, ions) into and out of the brain.

Identifier: GO:1905605
Synonyms: positive regulation of BBB permeability; positive regulation of blood/brain barrier permeability; up-regulation of BBB permeability; up-regulation of blood-brain barrier permeability; up-regulation of blood/brain barrier permeability; upregulation of BBB permeability
Parent terms: is a positive regulation of vascular permeability; is a regulation of blood-brain barrier permeability
Aspect: biological process
Evidence codes: IBA biological aspect of ancestor; IEA electronic annotation; ISO sequence orthology

Genes annotated directly (5):
- Angpt1 (angiopoietin 1): involved in, IEA; ISO
- Ocln (occludin): involved in, IEA; ISO
- Tjp1 (tight junction protein 1): involved in, IBA; ISO
- Tjp2 (tight junction protein 2): involved in, IBA; ISO
- Tjp3 (tight junction protein 3): involved in, IBA
